Organism: Gallus gallus
Source: Gene Ontology annotations
Aspect: biological process
Evidence codes: IMP mutant phenotype

Genes annotated directly (2):
- WNT8A (Wnt family member 8A): involved in, IMP (has input UniProtKB:O42486; has input UniProtKB:F1NHT7; occurs in pelvic appendage field) PMID:11290326
- WNT2B (Wnt family member 2B): involved in, IMP (has input UniProtKB:O42486; has input UniProtKB:F1NHT7; occurs in pectoral appendage bud ectoderm) PMID:11290326

Further genes annotated to more specific terms (2):
CTNNB1, RGCC

GO term: regulation of fibroblast growth factor production
Any process that modulates the rate, frequency or extent of the appearance of a fibroblast growth factor due to biosynthesis or secretion following a cellular stimulus, resulting in an increase in its intracellular or extracellular levels.
Identifier: GO:0090270
Parent terms: is a regulation of cytokine production
Regulates: regulates fibroblast growth factor production
Child terms with annotated genes: positive regulation of fibroblast growth factor production (2); negative regulation of fibroblast growth factor production (1)
